Organism: Homo sapiens
Source: GenCC gene-disease validity submissions

Genes (1):
- KRT5 (keratin 5): supportive (autosomal dominant, Orphanet) PMID:12925204

Disease: epidermolysis bullosa simplex 2E, with migratory circinate erythema
Identifier: MONDO:0012258
